larval procephalic segment
Drosophila melanogaster, Alliance of Genome Resources curated wild-type expression

Any procephalic segment of the larva.

Identifier: FBbt:00001733
Parent terms: is a procephalic segment; is a larval head segment
Child terms with annotated genes: larval ocular segment (118); larval labral segment (89); larval antennal segment (184); larval intercalary segment (19)
Further genes annotated only to more specific terms: 358

Genes expressed here (1):
- lab (labial): (embryonic stage 17, in situ reporter) PMID:1687459
